microRNA set: TSNARE1
Species: Homo sapiens
Database: miEAA, miRTarBase mature

microRNAs (13):
hsa-miR-3924, hsa-miR-7847-3p, hsa-miR-650, hsa-miR-1295b-3p, hsa-miR-759, hsa-miR-5008-5p, hsa-miR-3612, hsa-miR-190a-3p, hsa-miR-4443, hsa-miR-5011-5p, hsa-miR-7108-3p, hsa-miR-1277-5p, hsa-miR-335-5p
